Organism: Danio rerio
Source: Gene Ontology annotations
Aspect: cellular component
Evidence codes: IBA biological aspect of ancestor; IEA electronic annotation; ISS sequence or structural similarity

Genes annotated directly (6):
- cep131 (centrosomal protein 131): located in, IEA
- enkur (enkurin, TRPC channel interacting protein): is active in, IBA
- hyal3 (hyaluronidase 3): is active in, IBA
- ift20 (intraflagellar transport 20 homolog (Chlamydomonas)): located in, ISS; IEA
- iqub (IQ motif and ubiquitin domain containing): is active in, IBA
- lrguk (leucine-rich repeats and guanylate kinase domain containing): located in, IEA

Further genes annotated to more specific terms (4):
ccdc136b, izumo1, slmapb, spaca6

GO term: acrosomal vesicle
A structure in the head of a spermatozoon that contains acid hydrolases, and is concerned with the breakdown of the outer membrane of the ovum during fertilization. It lies just beneath the plasma membrane and is derived from the lysosome.
Identifier: GO:0001669
Synonyms: acrosomal granule; acrosome
Parent terms: is a secretory granule
Child terms with annotated genes: acrosomal membrane (4)
